PARP6
Homo sapiens, miEAA, NPInter mature

microRNAs (30):
- hsa-miR-519d-3p
- hsa-miR-302c-3p
- hsa-miR-302b-3p
- hsa-miR-409-3p
- hsa-miR-526b-3p
- hsa-miR-106b-3p
- hsa-miR-762
- hsa-miR-302e
- hsa-miR-520a-3p
- hsa-miR-1293
- hsa-miR-106a-3p
- hsa-miR-296-3p
- hsa-miR-372-3p
- hsa-miR-93-3p
- hsa-miR-20a-3p
- hsa-miR-373-3p
- hsa-miR-520e-3p
- hsa-miR-302a-3p
- hsa-miR-520b-3p
- hsa-miR-302d-3p
- hsa-miR-496
- hsa-miR-150-3p
- hsa-miR-769-3p
- hsa-miR-608
- hsa-miR-532-3p
- hsa-miR-520c-3p
- hsa-miR-20b-3p
- hsa-miR-520d-3p
- hsa-miR-17-3p
- hsa-miR-9-5p
